Organism: Caenorhabditis elegans
Source: WormEnrichr library GO Biological Process AutoRIF
Set type: genes linked to the term through PubMed papers that mention both

Genes (70):
gsk-3, sdn-1, ama-1, sli-1, fem-3, sem-5, sdc-3, zfp-1, lin-35, fox-1, xol-1, dpy-26, lon-2, mes-6, sea-1, sir-2.1, tra-2, lin-10, unc-54, her-1, rad-51, mab-3, gpn-1, lin-7, sup-26,
him-17, act-4, sex-1, lin-14, smc-4, egl-1, smo-1, mes-3, mes-2, let-23, unc-75, lin-2, tra-1, let-60, rict-1, unc-6, air-2, ceh-39, lin-3, dpy-27, htz-1, abl-1, dpy-22, mes-4, F15E6.3,
lev-1, lin-12, daf-16, sdc-2, lin-45, unc-22, daf-2, dpy-28, lys-7, ins-1, dpy-21, set-1, set-4, mix-1, myo-2, metl-5, lsy-27, dpy-23, kle-2, dpy-30

Set: dosage compensation (GO:0007549)
